Organism: Sus scrofa
Source: Gene Ontology annotations
Aspect: biological process
Evidence codes: IBA biological aspect of ancestor; IEA electronic annotation; ISS sequence or structural similarity

Genes annotated directly (2):
- YAP1 (Yes1 associated transcriptional regulator): involved in, IBA
- HMGB2 (high mobility group box 2): involved in, ISS; IEA

Further genes annotated to more specific terms (19):
- ACE (angiotensin I converting enzyme)
- FERMT1 (FERM domain containing kindlin 1)
- FERMT2 (FERM domain containing kindlin 2)
- GJA1 (gap junction protein alpha 1)
- HMGA2 (high mobility group AT-hook 2)
- KAT7 (lysine acetyltransferase 7)
- KDF1 (keratinocyte differentiation factor 1)
- KDM1A (lysine demethylase 1A)
- LOC102165761 (heterogeneous nuclear ribonucleoprotein U)
- MIR320 (microRNA mir-320)
- NR2E1 (nuclear receptor subfamily 2 group E member 1)
- PIM1 (Pim-1 proto-oncogene, serine/threonine kinase)
- PTPRC (protein tyrosine phosphatase receptor type C)
- SOX11 (SRY-box transcription factor 11)
- TERT (telomerase reverse transcriptase)
- TGFB1 (transforming growth factor beta 1)
- TGFBR1 (transforming growth factor beta receptor 1)
- THPO (thrombopoietin)
- VEGFC (vascular endothelial growth factor C)

GO term: regulation of stem cell proliferation
Any process that modulates the frequency, rate or extent of stem cell proliferation. A stem cell is a cell that retains the ability to divide and proliferate throughout life to provide progenitor cells that can differentiate into specialized cells.
Identifier: GO:0072091
Parent terms: is a regulation of cell population proliferation
Regulates: regulates stem cell proliferation
Child terms with annotated genes: regulation of hematopoietic stem cell proliferation (4); regulation of mesenchymal stem cell proliferation (4); negative regulation of stem cell proliferation (2); positive regulation of stem cell proliferation (15)
